Disease: Cadmium poisoning
Species: Homo sapiens
Database: DisGeNET, all sources
UMLS: C0006635
Class: Injury or Poisoning

Score 0.3 or more (3):
- GPX4 (glutathione peroxidase 4)
- HTT (huntingtin)
- SELENOP (selenoprotein P)

Score 0.1 to 0.3 (5):
GPX1 GSR IL6 NUDT1 ENPP2
